# regulation of protein localization to cell cortex

Organism: Macaca mulatta
Source: Gene Ontology annotations
Aspect: biological process
Evidence codes: IEA electronic annotation

Any process that modulates the frequency, rate or extent of protein localization to cell cortex.

Genes annotated directly (1):
- PLK1 (polo like kinase 1): involved in, IEA

Further genes annotated to more specific terms (6):
EPB41L2, GPSM2, GNAI1, SAPCD2, NUMA1, EPB41

Identifier: GO:1904776
Synonyms: regulation of protein localisation to cell cortex
Parent terms: is a regulation of protein localization to cell periphery
Regulates: regulates protein localization to cell cortex
Child terms with annotated genes: negative regulation of protein localization to cell cortex (1); positive regulation of protein localization to cell cortex (5)
